sperm cytoplasmic droplet
Rattus norvegicus, Gene Ontology annotations

A small amount of cytoplasm surrounded by a cell membrane that is generally retained in spermatozoa after spermiogenesis, when the majority of the cytoplasm is phagocytosed by Sertoli cells to produce what are called residual bodies. Initially, the droplet is located at the neck just behind the head of an elongated spermatid. During epididymal transit, the cytoplasmic droplet migrates caudally to the annulus at the end of the midpiece; the exact position and time varies by species. The cytoplasmic droplet consists of lipids, lipoproteins, RNAs, a variety of hydrolytic enzymes, receptors, ion channels, and Golgi-derived vesicles. The droplet may be involved in regulatory volume loss (RVD) at ejaculation, and in most species, though not in humans, the cytoplasmic droplet is lost at ejaculation. Note that the cytoplasmic droplet is distinct from 'excessive residual cytoplasm' that sometimes remains in epididymal spermatozoa, particularly when spermiogenesis has been disrupted.

Identifier: GO:0097598
Synonyms: sperm residual cytoplasm
Parent terms: is a cytoplasmic vesicle
Aspect: cellular component
Evidence codes: IEA electronic annotation; ISO sequence orthology

Genes annotated directly (5):
- Pithd1 (PITH domain containing 1): located in, IEA; ISO
- Nme8 (NME/NM23 family member 8): located in, ISO
- Ropn1 (rhophilin associated tail protein 1): located in, IEA; ISO
- Ift172 (intraflagellar transport 172): located in, ISO
- AABR07063281.1: located in, IEA
